Organism: Rattus norvegicus
Source: Gene Ontology annotations
Aspect: biological process
Evidence codes: ISO sequence orthology

Genes annotated directly (2):
- Cd96 (CD96 molecule): acts upstream of or within, ISO
- RT1-CE5 (RT1 class I, locus CE5): involved in, ISO

GO term: negative regulation of natural killer cell cytokine production
Any process that stops, prevents, or reduces the frequency, rate, or extent of natural killer cell cytokine production.
Identifier: GO:0002728
Synonyms: down regulation of natural killer cell cytokine production; down-regulation of natural killer cell cytokine production; downregulation of natural killer cell cytokine production; negative regulation of NK cell cytokine production
Parent terms: is a negative regulation of natural killer cell mediated immunity; is a negative regulation of cytokine production involved in immune response; is a regulation of natural killer cell cytokine production
Regulates: negatively regulates natural killer cell cytokine production
